Organism: Mus musculus
Source: miEAA, GO Annotations indirect mature

microRNAs (17):
mmu-miR-1187, mmu-miR-1198-5p, mmu-miR-142a-3p, mmu-miR-26a-5p, mmu-miR-297a-5p, mmu-miR-297b-5p, mmu-miR-297c-5p, mmu-miR-30e-5p, mmu-miR-380-3p, mmu-miR-466a-5p, mmu-miR-466d-5p, mmu-miR-466e-5p, mmu-miR-466i-5p, mmu-miR-466k, mmu-miR-466l-5p, mmu-miR-466p-5p, mmu-miR-511-3p

microRNA set: negative regulation of cell adhesion involved in sprouting angiogenesis (GO:0106089)
